# Paradol

Organism: Homo sapiens
Source: Probes & Drugs

Targets (6):
- CYP2C19 (cytochrome P450 family 2 subfamily C member 19): biochemical pActivity 5.24
- CYP1A2 (cytochrome P450 family 1 subfamily A member 2): biochemical pActivity 4.71
- CYP2C8 (cytochrome P450 family 2 subfamily C member 8): biochemical pActivity 5.29
- CYP2B6 (cytochrome P450 family 2 subfamily B member 6): biochemical pActivity 5.2
- CYP2C9 (cytochrome P450 family 2 subfamily C member 9): biochemical pActivity 4.98
- CYP3A4 (cytochrome P450 family 3 subfamily A member 4): biochemical pActivity 4.52
